microRNA set: SNORD116-21
Species: Homo sapiens
Database: miEAA, miRTarBase mature

microRNAs (1):
hsa-miR-335-5p
